Organism: Homo sapiens
Source: DisGeNET, all sources
Class: Neoplastic Process

Score 0.1 to 0.3 (1):
KMT2A

Score below 0.1, mostly text-mined (64):
RUNX1, CREBBP, TP53, EIF4E, OPN1LW, PAG1, PCBP4, BCR, CPOX, EBP, TBX22, ALL1, RUNX1T1, CD34, FLT3, FN1, MYC, SEPTIN2, NPM1, NUP98, RAF1, TOP2A, HRX, KAT6A, GAS7,
PRG4, SEPTIN9, SEPTIN6, BCL2, BRCA1, BRCA2, CBFA2T3, CBFB, CD19, CCR7, DAP, DNMT3A, EPO, ERCC2, MECOM, FANCB, GSTM1, GSTP1, GSTT1, HLX, HOXA9, MDM2, MSH2, MYH11, NCAM1,
PEBP1, PDGFRA, PTPN11, RAD51, REG1A, TAL1, TOP1, MLLT10, ELL, CLCA2, KLF1, NRM, PPP1R15B, FRYL

Disease: Treatment related acute myeloid leukaemia
UMLS: C1336735
